Compound: cypermethrin
Species: Homo sapiens
Database: DSigDB
Evidence: ChEMBL activity

Targets (1):
- ALDH1A1 (aldehyde dehydrogenase 1 family member A1): Potency 25118.9 nM
